TJP3
Homo sapiens, Harmonizome dataset Pathway Commons Protein-Protein Interactions

tight junction protein 3. The protein encoded by this gene is a member of the membrane-associated guanylate kinase-like (MAGUK) protein family which is characterized by members having multiple PDZ domains, a single SH3 domain, and a single guanylate kinase-like (GUK)-domain. In addition, members of the zonula occludens protein subfamily have an acidic domain, a basic arginine-rich region, and a proline-rich domain. The protein encoded by this gene plays a role in the linkage between the actin cytoskeleton and tight-junctions and also sequesters cyclin D1 at tight junctions during mitosis. Alternative splicing results in multiple transcript variants encoding distinct isoforms. This gene has a partial pseudogene on chromosome 1. [provided by RefSeq, May 2012] (NCBI Entrez Gene Database, 27134)

Link: http://www.ncbi.nlm.nih.gov/gene/27134
Set type: interacting protein
Association: protein-protein associations from low-throughput or high-throughput protein-protein interaction data
Measurement: association by data aggregation

Genes (43):
SEC61A1, ADCY8, OCLN, HSPA9, GJC1, XPO1, CLTCL1, HAX1, SNHG32, PATJ, CAPNS1, CLDN1, TJP1, KPNB1, TIAM1, PRKDC, CFTR, ELOB, CDH1, RYK, TMOD3, GRN, WSB1, GNA11, ATP2A2,
HSPA7, LIN7C, TPM3, PSAP, CLINT1, XPNPEP3, WFS1, CANX, LIMA1, HCLS1, EXO1, APOA2, HSPA1B, FASLG, PCMT1, SQOR, HSPB1, CLCA1
